microRNA set: TBC1D5
Species: Homo sapiens
Database: miEAA, NPInter mature

microRNAs (27):
- hsa-miR-125a-3p
- hsa-miR-15b-5p
- hsa-miR-185-3p
- hsa-miR-18a-3p
- hsa-miR-18b-3p
- hsa-miR-1915-3p
- hsa-miR-202-3p
- hsa-miR-22-3p
- hsa-miR-302d-3p
- hsa-miR-3127-5p
- hsa-miR-338-3p
- hsa-miR-375-3p
- hsa-miR-424-5p
- hsa-miR-4306
- hsa-miR-520f-3p
- hsa-miR-548a-5p
- hsa-miR-548b-3p
- hsa-miR-548c-3p
- hsa-miR-548d-3p
- hsa-miR-548h-5p
- hsa-miR-548i
- hsa-miR-548j-5p
- hsa-miR-548w
- hsa-miR-556-3p
- hsa-miR-559
- hsa-miR-627-5p
- hsa-miR-924
